Organism: Homo sapiens
Source: Harmonizome dataset Pathway Commons Protein-Protein Interactions
Set type: interacting protein
Association: protein-protein associations from low-throughput or high-throughput protein-protein interaction data
Measurement: association by data aggregation

Genes (310):
AAK1, ABCD3, ABL2, ACOX3, ACTB, ACTN4, ACVR1, ACVR1B, ACVR2B, ADAM28, ADCK1, ADK, AFF4, AHRR, AKAP1, AKAP11, AKAP19, AKAP5, AKAP7, AKAP9, ALDOA, ALPK3, AMPH, ANAPC5, ANAPC7,
ANP32A, ANXA2, AP2A1, AP2B1, AP2M1, APP, ARAF, ARHGEF7, ATAD3B, ATF2, ATP5F1A, ATP5F1B, ATP5F1C, ATXN2L, AURKA, AURKB, AZI2, BARD1, BMP2K, BMPR1A, BRAF, BRD3, BRD4, BTK, BUB3,
C1orf116, C2CD5, CAD, CAMK2B, CAMK2D, CAMK2G, CAMKK2, CCDC8, CCNA2, CCND1, CCNH, CCNL2, CDK1, CDK11A, CDK12, CDK13, CDK2, CDK5, CDK5RAP2, CDK7, CDK9, CHD8, CLASRP, CLK1, CLTC,
COQ8A, CREB1, CREBBP, CSK, CSNK1A1, CSNK1D, CSNK1E, CSNK1G3, CSNK2A1, CSNK2A2, CSNK2B, DCAF7, DCK, DCTPP1, DDR1, DHX8, DNAJA2, DNM1, DOCK9, DOK1, DOK2, DYNLL1, DYNLL2, EIF2AK1, EIF2AK4,
EIF3J, ELAVL1, EP300, EPB41L5, EPHB1, EPHB2, EPHB4, ERBIN, FAM117A, FAM117B, FAM53C, FER, FGFR1, FNTA, FNTB, FOXO1, FRYL, FYN, G3BP1, GAK, GAPVD1, GFPT1, GLCCI1, GLI1, GPR161,
GRAMD1A, GSK3A, GSK3B, H2BC3, H3C2, H4C6, HCK, HIPK1, HIPK2, HNRNPU, HRNR, HSP90AA1, HSP90AB1, HSPA1B, INPPL1, IRS1, ISG15, ITGB4, JAK1, JAK2, KIAA0232, KIT, LATS2, LEMD3, LIMK1,
LIMK2, LIN37, LIN52, LIN54, LIN9, LRCH1, LSM14A, LYN, LZTS2, MAP2K2, MAP3K1, MAP3K11, MAP3K2, MAP3K3, MAP3K4, MAP3K5, MAP4K2, MAP4K5, MAPK1, MAPK14, MAPK3, MAPK6, MAPK9, MAPRE1, MAPT,
MARK1, MARK2, MARK3, MARK4, MELK, MLLT1, MNAT1, MTOR, NCK2, NEK11, NEK9, NHERF2, NLK, NQO2, NTRK1, NXPE4, OPA1, PABPC1, PAK4, PALM2AKAP2, PDE4A, PDE4DIP, PDHA1, PDPK1, PHYHIP,
PIP4K2C, PJA1, PKMYT1, PKN1, PKN3, PLK4, PPP1R3F, PRKAA1, PRKAB1, PRKAB2, PRKACA, PRKACB, PRKACG, PRKAR1A, PRKAR1B, PRKAR2A, PRKAR2B, PRKCA, PRKCB, PRKCD, PRKCQ, PRKD2, PRKDC, PSPC1, PTK2,
PTK2B, PTPN18, PTPN6, RAB11FIP5, RB1, RBBP4, RBL1, RBL2, RCAN1, RIPK2, RNF169, RPL3, RPL4, RPS6KA1, RPS6KA2, RPS6KA3, SACK1A, SACK1G, SEC16A, SF3B1, SFN, SH3GL2, SHC1, SIK2, SIK3,
SIPA1L1, SIRT1, SLC25A12, SLK, SMAD2, SMAD3, SMAD4, SMURF2, SNCA, SNW1, SPEG, SPRY2, SQOR, SRC, SRRM2, SRSF1, SRSF4, SRSF5, SSB, STK16, SUMO1, SYK, TANK, TAOK1, TAOK3,
TBK1, TBKBP1, TCP1, TEC, TESK2, TGFBR1, TMEM94, TMX1, TNFRSF14, TNIK, TNK1, TNK2, TP53, TRAF3, TRAP1, TROAP, TTN, TUBA1B, TYK2, U2AF2, UBC, ULK3, USP7, VAPA, VAPB,
VAV2, WEE1, WWP2, YES1, YTHDF2, YWHAB, YWHAE, YWHAG, YY1, ZFYVE9

Gene list: DYRK1A
dual-specificity tyrosine-(Y)-phosphorylation regulated kinase 1A. This gene encodes a member of the Dual-specificity tyrosine phosphorylation-regulated kinase (DYRK) family. This member contains a nuclear targeting signal sequence, a protein kinase domain, a leucine zipper motif, and a highly conservative 13-consecutive-histidine repeat. It catalyzes its autophosphorylation on serine/threonine and tyrosine residues. It may play a significant role in a signaling pathway regulating cell proliferation and may be involved in brain development. This gene is a homolog of Drosophila mnb (minibrain) gene and rat Dyrk gene. It is localized in the Down syndrome critical region of chromosome 21, and is considered to be a strong candidate gene for learning defects associated with Down syndrome. Alternative splicing of this gene generates several transcript variants differing from each other either in the 5' UTR or in the 3' coding region. These variants encode at least five different isoforms. [provided by RefSeq, Jul 2008] (NCBI Entrez Gene Database, 1859)
Link: http://www.ncbi.nlm.nih.gov/gene/1859
